Organism: Canis lupus familiaris
Source: Gene Ontology annotations
Aspect: molecular function
Evidence codes: IEA electronic annotation

Genes annotated directly: enables, IEA (4):
- SF1 (splicing factor 1)
- LOC119873509 (U2 spliceosomal RNA)
- Canis lupus familiaris (dog) U2 spliceosomal RNA (ENSCAFG00030024001.1, ENSCAFG00040018030.1, ENSCAFG00845015976.1)
- LOC119864825 (U2 spliceosomal RNA)

Complexes and other annotated entities (7):
- familiaris (dog) miRNA (ENSCAFG00000055043.1, ENSCAFG00845025378.1): enables, IEA
- familiaris (dog) U2 spliceosomal RNA (ENSCAFG00030004963.1): enables, IEA
- familiaris (dog) U2 spliceosomal RNA (ENSCAFG00030004818.1): enables, IEA
- familiaris (dog) U2 spliceosomal RNA (ENSCAFG00040009431.1): enables, IEA
- familiaris (dog) lncRNA (ENSCAFG00000047996.2, ENSCAFG00845023358.1): enables, IEA
- familiaris (dog) miRNA (ENSCAFG00000058303.1, ENSCAFG00845004872.1): enables, IEA
- familiaris (dog) U2 spliceosomal RNA (ENSCAFG00040014088.1): enables, IEA

GO term: pre-mRNA branch point binding
Binding to a pre-mRNA branch point sequence, located upstream of the 3' splice site.
Identifier: GO:0045131
Parent terms: is a pre-mRNA binding
